Organism: Homo sapiens
Source: Harmonizome dataset HPO Gene-Disease Associations
Set type: phenotype
Association: gene-phenotype associations by mapping disease genes to disease phenotypes
Measurement: association by data aggregation

Genes (19):
- BAZ1B (bromodomain adjacent to zinc finger domain 1B)
- CLIP2 (CAP-Gly domain containing linker protein 2)
- COL1A1 (collagen type I alpha 1 chain)
- COL5A1 (collagen type V alpha 1 chain)
- COL5A2 (collagen type V alpha 2 chain)
- EFEMP2 (EGF-like fibulin extracellular matrix protein 2)
- ELN (elastin)
- FBLN5 (fibulin 5)
- GTF2I (general transcription factor IIi)
- GTF2IRD1 (GTF2I repeat domain containing 1)
- LIMK1 (LIM domain kinase 1)
- MLH1 (mutL homolog 1)
- MSH2 (mutS homolog 2)
- PKD1 (polycystin 1, transient receptor potential channel interacting)
- PTEN (phosphatase and tensin homolog)
- RET (ret proto-oncogene)
- RFC2 (replication factor C subunit 2)
- TBL2 (transducin beta like 2)
- UBR1 (ubiquitin protein ligase E3 component n-recognin 1)

Set: bowel diverticulosis
The presence of multiple diverticula of the intestine. (Human Phenotype Ontology, HP_0005222)
Link: http://compbio.charite.de/hpoweb/showterm?id=HP:0005222
